Organism: Aspergillus nidulans FGSC A4
Source: Gene Ontology annotations
Aspect: cellular component
Evidence codes: IBA biological aspect of ancestor; IEA electronic annotation

Genes annotated directly (7):
- acnA: located in, IEA
- ANIA_05686 (tropomyosin tpmA): is active in, IBA; IEA
- ANIA_06341 (coronin): is active in, IBA
- ANIA_07289 (twinfilin): is active in, IBA
- ANIA_10942 (WD40 repeat domain-containing protein): located in, IEA
- ANIA_11139 (uncharacterized protein): colocalizes with, IBA
- sac6 (fimbrin): is active in, IBA

GO term: actin filament
A filamentous structure formed of a two-stranded helical polymer of the protein actin and associated proteins. Actin filaments are a major component of the contractile apparatus of skeletal muscle and the microfilaments of the cytoskeleton of eukaryotic cells. The filaments, comprising polymerized globular actin molecules, appear as flexible structures with a diameter of 5-9 nm. They are organized into a variety of linear bundles, two-dimensional networks, and three dimensional gels. In the cytoskeleton they are most highly concentrated in the cortex of the cell just beneath the plasma membrane.
Identifier: GO:0005884
Synonyms: microfilament
Parent terms: is a polymeric cytoskeletal fiber; part of actin cytoskeleton
